Organism: Homo sapiens
Source: Harmonizome dataset HPO Gene-Disease Associations
Set type: phenotype
Association: gene-phenotype associations by mapping disease genes to disease phenotypes
Measurement: association by data aggregation

Genes (234):
ABCA1, ABCC9, ACTC1, ACVR2B, ADAMTS10, AGL, AIP, AKT3, AMER1, ANKRD11, ARHGAP31, ARL6, ARVCF, ARX, ASXL1, ATRX, B3GALT6, B3GAT3, B3GLCT, BAZ1B, BBS1, BBS10, BBS12, BBS2, BBS4,
BBS5, BBS7, BBS9, BCOR, BCR, BMPR2, BPNT2, BTK, CACNA1D, CANT1, CAV3, CCBE1, CCDC22, CCND2, CD96, CEP290, CEP57, CFTR, CHD7, CHRM3, CHST14, CHST3, CITED2, CLIP2, COL11A2,
COL2A1, COMT, COQ9, COX7B, CREBBP, CRKL, DDX11, DHCR7, DSE, DSG1, DTNA, DYNC2I1, ECE1, EFTUD2, ELN, EOGT, EPG5, ERBB3, ESCO2, EVC, EVC2, FADD, FBN1, FBN2, FGFR2,
FIG4, FKRP, FLNA, FLNB, FOXC2, FOXF1, FTO, GATA3, GATA4, GATA6, GDF1, GDF3, GDF6, GJA1, GLA, GLI3, GNAS, GP1BB, GPC3, GPC4, GPC6, GTF2I, GTF2IRD1, GYS1, HCCS,
HDAC4, HDAC8, HIRA, HOXA13, HOXD13, HRAS, HYLS1, IFT172, IFT27, IGBP1, JAG1, JPH2, KANSL1, KAT6B, KMT2D, KRAS, LBR, LDB3, LIMK1, LRP2, LRP5, LTBP2, LZTFL1, MAPK1, MED12,
MEIS2, MEOX1, MGAT2, MGP, MKKS, MKS1, MPLKIP, MTFMT, MYH7, MYL2, MYLK2, MYOZ2, NAA10, NEK1, NEXN, NIPBL, NKX2-5, NODAL, NOTCH1, NOTCH2, NR2F2, NSD1, NSDHL, PALB2, PEX1,
PEX10, PEX11B, PEX12, PEX13, PEX14, PEX16, PEX19, PEX2, PEX26, PEX3, PEX5, PEX6, PHGDH, PIEZO2, PIGL, PIK3CA, PIK3R2, PKP2, PLN, POMT2, PORCN, PQBP1, PTPN11, RAB23, RAD21,
RARB, RBM8A, RFC2, RIT1, ROR2, RPL15, RPL35A, RPS19, RYR2, SALL1, SALL4, SCN5A, SEMA3E, SGCG, SHANK3, SHOC2, SKIC3, SLC19A2, SLC25A20, SLC29A3, SLC2A10, SMAD3, SMC1A, SMC3, SMN1,
SNX3, SOS1, SOX2, SSTR5, STAMBP, STRA6, SYNE1, TAB2, TBL2, TBX1, TBX3, TBX5, TCTN3, TFAP2B, TNNI3, TNNT2, TP63, TPK1, TRIM32, TTC7A, TTC8, UBR1, UFD1, UMPS, VIPAS39,
VPS13B, VPS33B, WASHC5, WDPCP, WNT5A, WT1, XYLT1, ZEB2, ZIC3

Gene set: abnormality of cardiac ventricle
An abnormality of a cardiac ventricle. (Human Phenotype Ontology, HP_0001713)
Link: http://compbio.charite.de/hpoweb/showterm?id=HP:0001713
